Organism: Homo sapiens
Source: Harmonizome dataset COMPARTMENTS Text-mining Protein Localization Evidence Scores
Set type: cellular component
Association: protein-cellular component associations from automated text-mining of biomedical literature
Measurement: association by text-mining

Genes (107):
AMH, INHA, FST, SHBG, PAPPA, GNRH1, AFP, FSHR, INSL3, AMFR, IGSF1, ACVR2A, INHBB, PGF, GDF9, IGF1, TGFB1, FSHB, LGALS13, ACVR1B, INHBA, SULT2A1, ACVR1, GNRHR, AMHR2,
PROKR2, LEP, SEM1, ANOS1, BMP6, NR5A1, HSD3B1, INS, FLT1, FSTL3, ADAM12, IGFBP3, ACVR2B, AR, ACTA1, BMPR2, TGFBR3, SYNE2, PRL, BMPR1B, CYP19A1, SMAD2, MAGEA4, POLK, POMC,
NR0B1, IGFBP1, PAEP, BMP15, LRP5, GDF1, FGA, BMP2, PSG9, RIN3, OR10K1, LHCGR, MAMLD1, RHCG, CYP17A1, FBN3, CDK10, MRC1, C1GALT1, SMAD7, TRPC6, TPD52L1, IGFBP2, ONECUT3, CRYM,
FGFR1, SLC43A2, DAZL, GDF10, WFDC2, IL1B, PCNA, CSH1, PIGF, PROK2, LHB, TGFB2, CSH2, CPA2, ESR1, FMR1, GALT, BMP7, HES2, BAMBI, BMP4, BMP5, MLNR, TGFBR2, DKK3,
EBI3, SRY, GGN, VEGFA, MEOX2, BMPR1A, DHH

Set: inhibin complex
Heterodimeric hormone composed of an inhibin alpha subunit complexed with either an inhibin beta-A subunit, to form inhibin A, or an inhibin beta-B subunit, to form inhibin B. (Gene Ontology, GO_0043511)
